Organism: Mus musculus
Source: Gene Ontology annotations
Aspect: biological process
Evidence codes: IMP mutant phenotype

Genes annotated directly (5):
- Eif1 (eukaryotic translation initiation factor 1): acts upstream of or within, IMP (part of random inactivation of X chromosome) PMID:16789828
- Exosc10 (exosome component 10): acts upstream of or within, IMP (part of random inactivation of X chromosome) PMID:16789828
- Upf1 (UPF1 RNA helicase and ATPase): acts upstream of or within, IMP (part of random inactivation of X chromosome) PMID:16789828
- Upf3a (UPF3 regulator of nonsense transcripts homolog A (yeast)): acts upstream of or within, IMP (part of random inactivation of X chromosome) PMID:16789828
- Upf3b (UPF3 regulator of nonsense transcripts homolog B (yeast)): acts upstream of or within, IMP (part of random inactivation of X chromosome) PMID:16789828

GO term: positive regulation of mRNA cis splicing, via spliceosome
Any process that activates or increases the frequency, rate or extent of mRNA cis splicing, via spliceosome.
Identifier: GO:1905746
Parent terms: is a positive regulation of mRNA splicing, via spliceosome; is a regulation of mRNA cis splicing, via spliceosome
Regulates: positively regulates mRNA cis splicing, via spliceosome
